Organism: Schizosaccharomyces pombe
Source: PomBase single-locus phenotype annotations

Genes whose perturbation gives this phenotype (2):
- pmh1 (transcription factor TFIIK complex ubiquitin-protein ligase E3 subunit, Pmh1): pmh1-26 (amino_acid_mutation, Not assayed or wild type, transcript expression level) PMID:15829570
- mcs6 (transcription factor TFIIH associated cyclin-dependent protein kinase Mcs6): mcs6-ts1 (unknown, Not assayed or wild type, transcript expression level) PMID:15829570

Phenotype: decreased level of cytokinesis gene mRNA during vegetative growth
A cell phenotype observed in the vegetative growth phase of the life cycle in which the amount of one or more cytokinesis RNAs measured in a cell is lower than normal (i.e. lower than observed in wild-type cells). Cytokinesis RNAs are transcribed from genes whose products are involved in one or more cytokinetic processes.
Identifier: FYPO:0005090
Synonyms: decreased level of cytokinesis gene RNA during vegetative growth; decreased level of cytokinesis gene transcripts during vegetative growth; reduced level of cytokinesis gene mRNA during vegetative growth
Parent terms: is a decreased RNA level during vegetative growth
